Organism: Mus musculus
Source: miEAA, miRPathDB GO Biological process mature

microRNAs (1):
mmu-miR-3964

microRNA set: regulation of neuronal synaptic plasticity
